# Long QT Syndrome 1/2

Organism: Homo sapiens
Source: Rat Genome Database disease ontology annotations
Evidence codes: IAGP association of genotype and phenotype

Genes annotated directly (2):
- KCNQ1 (potassium voltage-gated channel subfamily Q member 1): IAGP from ClinVar; IAGP from ClinVar PMID:16922724
- KCNH2 (potassium voltage-gated channel subfamily H member 2): IAGP from ClinVar PMID:10086971; IAGP from ClinVar PMID:16922724

Identifier: DOID:9001790
Synonyms: LONG QT SYNDROME 1/2, DIGENIC; LQT1/2, DIGENIC
Parent terms: is a long QT syndrome
